ZNF791 (zinc finger protein 791)
Homo sapiens, ChEA3 tissue library, retina

Content: genes co-expressed with the factor in samples of this tissue

Co-expressed genes (300):
PDE4DIP ARHGEF9 ZNF568 BCO2 WDR7 TMED8 ZNF540 PPP2R2B ATF7IP2 ZFP14 ZNF844 SLC7A14 CRX CEP112 LYST ANKRD42 RNF170 WDR31 XIAP ZNF264 ZC3H6 HERC3 HYDIN BBS5 DMD
PTH2R NAPG AC025335.1 SYNE3 YPEL2 SV2B RPGRIP1 ZNF780B RHPN2 MCF2L2 CDKL5 PDZPH1P ZNF880 DNAH7 ANKRD12 ZNF875 ABCA4 ACSL6 PHLPP2 HOOK1 GPR160 CPLX4 RGS9 KCNB1 CACNA1F
DGKE DNAI7 PLA2G4C MFSD11 RP1 CC2D2A CCDC146 UNC119 PRPH2 CPE SCAPER PKD2L1 DISC1 BCLAF3 FRMPD1 GCC2 PCDH15 CDH12 ELOVL4 GPATCH11 RORA FMN1 FRMPD2 RIMS2 ZNF91
LRRC39 MYO3B EFCAB6 TDRD7 RALGAPA1 ZNF136 ZNF470 HTR4 PPIP5K1 DNAH9 GNB5 BBS9 CABP5 EML6 ANO2 GAN PDE6A CACNB2 AIPL1 WDR17 GUCA1B ZNF569 USH2A RS1 C18orf32
CADM2 SPATA7 GUCY2D STX3 PLCXD2 ZNF331 LRRC57 CLIC5 SYP TTBK2 CLCN4 WBP2NL GABRA1 PROM1 RAB3IP EGF JAK2 IMPG2 IGSF11 ASAH2B CROT SAMD7 ZNF483 DLG4 KCNV2
DENND4A TPD52 NEK10 PSKH2 CPEB3 FGGY TLCD5 DCLK3 SPATA6 ATP6V0D2 ZNF808 GPR179 TMEM237 TMX4 FAM169A CFAP47 RPS6KA6 THAP5 MAP3K1 MEF2C LIFR FBXL17 CD47 TRAPPC8 TTC39C
GALK2 TTC3P1 PDE6B CAMSAP1 SLC6A6 CTD-2245F17.3 CNKSR2 DRC9 SYDE2 GREM2 CCSAP LRRC8B ZNF564 TIGD4 IFT38 RBSN RASSF2 IMPG1 SLC4A10 METTL25 CCSER1 SFMBT2 GPR75 BBS7 ZNF544
LHFPL3 CFAP43 ACBD5 ARSG RGPD6 CEP192 RCAN3 ZNF578 DNAH2 CACNA2D4 LRIT3 WDR20 CLEC16A ACOX1 CNGA1 WI2-1896O14.1 TADA2A LRRC4C TMEM220 CFAP263 CNNM4 CHURC1 DYRK1A SEC62 ABCG1
MTMR7 LNP1 PEX11A SORL1 ARL13B ZNF432 CCDC148 GAD1 MPP4 MATN1 ATE1 FAM149A MCUR1 SLC12A5 NDUFS1 SNTG2 MAP7 KRT222 TULP1 ZNF14 ITSN1 ZNF782 RP11-439M15.1 FRMPD2B DNAL1
STPG2 GRAMD1B OXR1 DRC3 FSBP ZNF441 SYNE1 GABRR2 ULK4 ALDH2 USP32 ZNF570 PPARGC1B GUCY2F PKD1L1 USP16 HLF IGSF1 TDH PAIP2B HACE1 NKIRAS1 GRK7 GUCA1A ELSPBP1
PDE6C PPIL6 RASGRF2 KCNJ14 AQP4 CBX7 SERF1A MAPDA DOC2B FSTL5 FABP12 ARHGAP42 ZDBF2 ZDHHC2 UBL3 HSPA4L GNAT2 SLC24A4 LRRC37A3 DDX25 GAD2 DNHD1 GNB1 RSPH3 AK9
SNX29 NRL HYCC2 ZNF790 ZNF573 PLCH2 ZNF525 SPECC1L-ADORA2A PLEKHM3 RP4-791K14.2 RBP3 CA2 THEM4 SENP2 SNRK TRDN SLC12A6 SCGB1C2 TCEANC SAG DNM3 RP11-379K17.2 SEPTIN4 DOK6 TMEM215
